Cul4-RING E3 ubiquitin ligase complex (GO:0080008)
Danio rerio, FishEnrichr library GO Cellular Component 2018

Set type: genes annotated to a Gene Ontology cellular component

Genes (18):
dtl fbxw5 dcaf10 plrg1 rbx1 dcaf12 dcaf11 crbn rnf7 ddb2 cul4b dcaf13 cdkn1ba cul4a cdkn1bb dcaf17 arih1 dcaf15
